# protein localization to cell junction (GO:1902414)

Organism: Mus musculus
Source: miEAA, GO Annotations indirect mature

microRNAs (29):
- mmu-miR-329-3p
- mmu-miR-10b-5p
- mmu-miR-539-3p
- mmu-miR-17-5p
- mmu-miR-34b-5p
- mmu-miR-9-5p
- mmu-miR-15a-5p
- mmu-miR-362-3p
- mmu-miR-1298-5p
- mmu-miR-574-3p
- mmu-miR-324-3p
- mmu-miR-297a-5p
- mmu-miR-340-5p
- mmu-miR-290a-5p
- mmu-miR-292a-5p
- mmu-miR-3090-3p
- mmu-miR-19b-3p
- mmu-miR-10a-5p
- mmu-miR-218-5p
- mmu-miR-466q
- mmu-miR-504-5p
- mmu-miR-125b-2-3p
- mmu-miR-1955-5p
- mmu-miR-339-5p
- mmu-miR-190a-5p
- mmu-miR-224-5p
- mmu-miR-374c-5p
- mmu-miR-381-3p
- mmu-miR-301b-3p
